# Cellular neurothekeoma

Organism: Homo sapiens
Source: DisGeNET, all sources
Class: Neoplastic Process

Score below 0.1, mostly text-mined (6):
- CD68 (CD68 molecule)
- DES (desmin)
- ENO2 (enolase 2)
- MME (membrane metalloendopeptidase)
- S100A1 (S100 calcium binding protein A1)
- S100B (S100 calcium binding protein B)

UMLS: C1275959
